NR6A1 (nuclear receptor subfamily 6 group A member 1)
Homo sapiens, ChEA3 tissue library, skin

Content: genes co-expressed with the factor in samples of this tissue

Co-expressed genes (300):
LIN28A, USP44, BNIP3P9, LIN28B, CRIP3, SALL4, RIMS4, TRIM71, ACVR2B, CECR2, ZIC5, RP5-1155K23.4, UNC5D, L1TD1, SNRPN, ANKRD18CP, VRTN, SEPHS1, ADD2, OTX2, GRID2, BEND4, GABRB3, PHC1, ZFP42,
CAMKV, PROKR1, ARID3B, MSH2, IGF2BP1, DNMT3B, POLR3G, NMRK2, TET1, CRIPTO, GABRA5, KLHDC7A, PHC1P1, NLN, SALL2, KIF1A, STRBP, SINHCAF, SYT6, RP11-554D14.2, TUNAR, DGKK, KCNG3, YBX2, CRYGEP,
RCOR2, WNK3, TERF1, AASS, ZIC2, ANOS1, VASH2, JARID2, CNTNAP2, PDE9A, GALNT17, N4BP3, TAFA4, JADE1, APELA, FAM169A, TMEM132B, CENPVL1, RP11-141O19.1, LL0XNC01-16G2.1, ZDHHC19, CNMD, FZD5, ZDHHC22, CTD-2561J22.2,
JAKMIP2, RP1-302G2.5, DPPA4, KIF5C, SCN4A, KLKB1, ZSCAN10, UNC13A, VWDE, SLC2A3, PODXL, JPH3, AC124312.1, NKAIN1, CBX2, RP11-520B13.8, CD24, KLHL23, PHF21B, ZIC3, CHST4, PSIP1, PRM1, PDZD4, RAB3C,
RP11-255A11.4, MSANTD3-TMEFF1, SLC7A3, NLGN4X, MSX2P1, LRFN2, LARP7, JPH4, PIPOX, HTR7, UGP2, TEX15, LHFPL4, ENTREP2, RASL11B, FAM131B, SNAI3, ZNF732, TMEM178B, RP11-524C21.1, IGF2BP3, MYCLP1, RAB17, LRRC3B, IGSF21,
CACNG5, ANKRD24, FGFR4, SCG3, SYT1, KIRREL2, OGDHL, TACR3, AC027612.4, PRDM14, NANOG, CBS, NIPSNAP1, PIM2, C16orf96, SYT4, UCMA, CACNA1I, H2BC9, RND2, ADCY2, RAB11FIP4, IL17RD, RIMS3, ADCYAP1R1,
EPHA1, LCK, PRSS44P, FAM220CP, PROM1, GAL3ST3, CCDC92B, PRSS46P, CLDN6, ALPL, GHRHR, RP11-420K14.3, ZNF730, ZNF589, GLDC, KDM1A, NAP1L3, PLA2G3, IGSF1, PDYN, ROR1, ADAMTS20, ENHO, ALPK3, FAM163B,
NFE2L3, TUBB2B, H1-6, NNAT, TBX22, B3GNT7, MCRIP2P1, CD200, SCAMP5, LA16C-349E11.1, MFSD6L, CALB1, PROKR2, RP11-397K18.1, TCF15, PTPN5, PABPC1L2B, H2BC14, MT1H, C13orf42, H2BC6, LRRN1, TRIM24, BUB1B, PRSS50,
ZNF423, CGNL1, CHST8, MED12L, NUDT10, FREM2, SET, MDN1, TSPAN33, RP11-114H24.2, ADCY5, SYT3, DPYSL3, GFPT2, SUPT20HL2, ZNF92, LAPTM4B, TCEAL5, STK26, ATP1A2, AIF1L, ZNF678, PCYT1B, HLA-DPB2, PRSS45P,
SEMA6A, ZNF462, H1-3, MAGEL2, COL26A1, RP11-277E18.2, USP9X, KDR, GRPR, DPEP3, FGFBP3, FRAS1, KCNK5, ITLN2, C19orf84, EPHA8, ABCB10P1, NDUFB8P1, HIP1, ZNF695, LIG3, USP28, H2BC10, FAM124A, TNNI3,
FNBP1L, CRABP1, RAB39A, CRYGB, CPNE9, SELENOV, KNOP1, H4C6, SLC16A1, KDM6A, CALN1, AMBP, RPL39L, HPCAL4, BNIP3P22, ZNF525, SYT2, ARHGAP19, FIMP1, GRIK5, ZMYM3, ZNF93, PNMA3, RP11-41L14.1, H4C9,
GPC4, IQGAP2, SMPDL3B, LY6L, RP11-284L19.1, H1-5, CHD7, KDM5B, GPR19, GDF3, HTR2C, CRMP1, DAZL, B3GALT1, CELSR3, MSH6, RAB15, MYCN, IGLON5, TEK, GH2, PIF1, RNF2P1, PALM3, ZNF724
